# calcium channel activity

Organism: Saccharomyces cerevisiae S288C
Source: Gene Ontology annotations
Aspect: molecular function
Evidence codes: IBA biological aspect of ancestor; IDA direct assay; IEA electronic annotation; IMP mutant phenotype

Enables the energy-independent facilitated diffusion of a calcium ion through a transmembrane aqueous pore or channel.

Genes annotated directly (4):
- BXI1 (Bxi1p): enables, IBA
- CCH1 (calcium channel protein CCH1): enables, IDA PMID:10958666; IMP PMID:9343395; IEA
- MID1 (Mid1p): enables, IMP PMID:12492866; IMP PMID:9343395; IEA
- YVC1 (Yvc1p): enables, IDA PMID:11781332; IBA

Further genes annotated to more specific terms (1):
- CSG2 (mannosylinositol phosphorylceramide synthase regulatory subunit)

Identifier: GO:0005262
Parent terms: is a monoatomic cation channel activity; is a calcium ion transmembrane transporter activity
Child terms with annotated genes: voltage-gated calcium channel activity (1); stretch-activated, monoatomic cation-selective, calcium channel activity (1); ligand-gated calcium channel activity (1)
